GO term: alpha-1,3-mannosylglycoprotein 4-beta-N-acetylglucosaminyltransferase activity
Species: Mus musculus
Database: Gene Ontology annotations
Description: Catalysis of the reaction: UDP-N-acetyl-D-glucosamine + (N-acetyl-beta-D-glucosaminyl-1,2)-alpha-D-mannosyl-1,3-(beta-N-acetyl-D-glucosaminyl-1,2-alpha-D-mannosyl-1,6)-beta-D-mannosyl-R = UDP + N-acetyl-beta-D-glucosaminyl-1,4-(N-acetyl-D-glucosaminyl-1,2)-alpha-D-mannosyl-1,3-(beta-N-acetyl-D-glucosaminyl-1,2-alpha-D-mannosyl-1,6)-beta-D-mannosyl-R.
Identifier: GO:0008454
Synonyms: alpha-1,3-mannosylglycoprotein beta-1,4-N-acetylglucosaminyltransferase activity
Parent terms: is a acetylglucosaminyltransferase activity; is a catalytic activity, acting on a glycoprotein
Aspect: molecular function
Evidence codes: IDA direct assay; IEA electronic annotation; ISO sequence orthology; ISS sequence or structural similarity

Genes annotated directly (3):
- Mgat4a (mannoside acetylglucosaminyltransferase 4, isoenzyme A): enables, IDA PMID:16377570; IEA; ISO
- Mgat4b (mannoside acetylglucosaminyltransferase 4, isoenzyme B): enables, IEA; ISS; ISO
- Mgat4c (MGAT4 family, member C): enables, IEA
